Transcription factor: ZNF430 (zinc finger protein 430)
Species: Homo sapiens
Database: DoRothEA, low-confidence levels D and E
Confidence scale: A (highest, curated) to E (lowest, predicted from motifs or co-expression)

Confidence E, positive mode of regulation (287):
ABHD13, ABHD17B, ABI1, ACAP2, ACBD3, ADSS2, AFTPH, AKAP10, ALG10B, AMMECR1, ANGEL2, ARAP2, ARID2, ARK2N, ARL4A, ATAD5, ATG12, ATP10D, ATP11B, ATRX, AVL9, B3GNT5, BACH1, BAZ1A, BCL10,
BLOC1S2, BLOC1S6, BROX, BUB3, C10orf88, C21orf91, CAND1, CAPZA1, CASP2, CASP3, CASP8, CCDC107, CCDC186, CD2AP, CDC14A, CDC40, CDKN2AIP, CEP76, CEPT1, CMTR2, CNEP1R1, CNOT6, COG3, COIL, COX7A1,
CPNE3, CPSF6, CRLF3, CSNK1G3, CTDSPL2, CXorf38, DBF4, DCAF12, DCLRE1B, DCLRE1C, DCP2, DDI2, DENND1B, DENND2C, DENND6A, DGKA, DIP2B, DLG1, DNAJB14, DPY19L4, DR1, DUSP11, ELF1, EPS8, ERBIN,
EXOC1, FAM135A, FAM91A1, FBXO48, FOXN2, FRMD4B, FZD6, G2E3, GABPA, GID8, GNAI3, GRPEL2, GXYLT1, HAUS6, HMGXB4, IKZF2, IREB2, ITGA2, KCTD3, KDM5A, KIF20B, KLF3, KLHL28, KMT5B, KRABD5,
L3MBTL3, LAMP2, LATS1, LCORL, LIN54, LNPEP, LRBA, LRRC58, LY75, MALT1, MAP3K1, MARCHF5, MARCHF7, MAT2B, MBD2, MBNL3, MBTD1, MCM9, MED23, MED6, METTL14, MIGA1, MIOS, MIS18BP1, MMS22L,
MOB1A, MORC3, MOSPD2, MSL2, MSL3, N4BP2, NCOA2, NCOA3, NDFIP2, NEMP2, NPAT, NRAS, NUAK2, NUDT5, NUP54, OGFRL1, PAN3, PANK2, PARP11, PDCL, PI4K2B, PKN2, PLCL2, PLEKHA5, PLEKHF2,
POC5, PPAT, PPHLN1, PPP1R14A, PPP4R3A, PRKX, PRPF38B, PTBP3, PTPN13, PUM2, QSER1, RAB11FIP2, RAB14, RALA, RALGPS2, RAP2B, RBAK, RCOR1, RELCH, RESF1, RFWD3, RFX7, RIT1, RMND5A, RNF111,
RNF149, RNF169, RNF2, RP2, RSPRY1, SAMD9, SCAF11, SEC24B, SENP1, SFT2D2, SFXN1, SH3BGRL2, SHLD2, SLC12A6, SLC24A1, SLC30A6, SLC35A3, SLC71A2, SMAD2, SMAD4, SMC3, SMC4, SMC5, SMIM15, SNX16,
SOCS6, SP3, SPAST, SPTLC1, SPTLC2, STAM, STAM2, STK17B, STK26, STK4, STRN, SUCO, SYNRG, TAB3, TASOR, TENT2, TLR1, TMED8, TMEM161B, TMEM243, TMEM68, TMOD3, TOPBP1, TPP2, TRAPPC11,
TRUB1, TUT7, TVP23B, TYW5, UBP1, UBXN7, UHMK1, USP33, USP46, USP6NL, UTP25, VCPIP1, VEZT, VHL, VPS36, VPS4B, WASHC4, WDFY1, WDR20, WDR76, XIAP, ZBTB11, ZBTB24, ZBTB33, ZBTB35,
ZC3H8, ZDHHC13, ZDHHC20, ZHX1, ZKSCAN4, ZMYM4, ZNF100, ZNF101, ZNF107, ZNF136, ZNF253, ZNF254, ZNF264, ZNF267, ZNF326, ZNF43, ZNF431, ZNF468, ZNF486, ZNF507, ZNF562, ZNF611, ZNF624, ZNF675, ZNF681,
ZNF701, ZNF708, ZNF714, ZNF721, ZNF738, ZNF770, ZNF845, ZNF85, ZNF92, ZNF93, ZSCAN12, ZWILCH
